# cholinergic neuron

Organism: Homo sapiens
Source: Harmonizome dataset TISSUES Text-mining Tissue Protein Expression Evidence Scores
Set type: tissue
Association: protein-tissue associations from automated text-mining of biomedical literature
Measurement: association by text-mining

Nerves which synthesize the neurotransmitter acetylcholine in their terminals; they include alpha-motor neurons of the spinal cord, cranial nerves innervating skeletal muscle, preganglionic sympathetic and postganglionic parasympathetic neurons. (BRENDA Tissue and Enzyme Source Ontology, BTO_0004902)

Genes (176):
CHAT, NGF, ACHE, SLC18A3, NGFR, BCHE, BDNF, PORCN, PVALB, TAC1, TH, GAD2, LHX8, NTF3, CHRNA4, CALB1, SST, GAL, SLC5A7, CNTF, NPY, NTF4, HCRT, VIP, ZCCHC12,
CALB2, DBH, FOS, PEBP1, NTS, APP, NPS, GDNF, TRPC7, SLC10A4, TACR3, GDF2, MAPT, GAD1, NEFH, SDF4, FGF2, SAMD1, SYP, DRD2, CALCA, UTS2, RBFOX3, KCNK9, SLC17A6,
LSAMP, CCK, PSEN1, NRTN, LYPLA1, GAST, NTRK1, MNX1, ACLY, MAP2, TACR1, GRP, HTR3A, DECR1, PSMA2, TRH, REST, CHRM2, SLC17A7, HTR1A, NES, GHRH, CNR1, NKX2-1, GABBR1,
ELAVL3, FGF1, CINP, GNB4, SLC17A8, PRIMA1, PNMT, GRIA4, PTPRF, CRH, GSK3B, INSRR, SLC18A2, BACE1, GLB1, MLN, PDYN, ADORA1, GRIA1, ADAMTSL1, TACR2, DCX, OPRM1, ISL1, CHRNA3,
CHRNA5, CHODL, GFAP, APOE, ENO2, GALR1, SLC35D3, RCOR1, EIF4G2, PHLPP1, POMC, QPCT, UCN, GLS, BCS1L, LIF, ADCYAP1, CHRNA9, SLC10A6, ADAMTSL3, NEFL, IGF1, SLC5A4, PSMD13, UTS2R,
LHX6, GBX1, GLS2, PSENEN, CAMK2G, GHRL, INS, NPAS1, NTRK2, SYN1, VCX, VCX2, NACC1, FGFR2, VCX3B, CNP, TAC3, CHRM1, GLUL, SRPX2, RAB3A, SHH, VCX3A, ESR1, ANKRD23,
CNTFR, DOCK3, AKT1, HRH3, PENK, LGALS4, GRM5, SLC25A37, CA13, TTC34, CHRNB2, GALR2, PITX2, CASP3, TPH1, HRH2, CREB1, PRTN3, LYNX1, CASS4, SLC10A1, CHKA, RELN, CHRNB4, ALLC,
GCG
